Organism: Homo sapiens
Source: Harmonizome dataset OMIM Gene-Disease Associations
Set type: phenotype
Association: gene-phenotype associations by literature evidence for phenotype-causing gene mutations
Measurement: association by literature curation

Genes (1):
TAS2R16

Set: {alcohol dependence}
A primary, chronic disease with genetic, psychosocial, and environmental factors influencing its development and manifestations. The disease is often progressive and fatal. It is characterized by impaired control over drinking, preoccupation with the drug alcohol, use of alcohol despite adverse consequences, and distortions in thinking, most notably denial. Each of these symptoms may be continuous or periodic. (Morse & Flavin for the Joint Commission of the National Council on Alcoholism and Drug Dependence and the American Society of Addiction Medicine to Study the Definition and Criteria for the Diagnosis of Alcoholism: in JAMA 1992;268:1012-4). Disorders related to or resulting from abuse or mis-use of alcohol. (Experimental Factor Ontology, EFO_0003829)
Link: http://www.omim.org/entry/103780
